# PMC9360417-Table 7.XLSX-hypo-down-Unnamed 1

Organism: Homo sapiens
Source: Enrichr library Rummagene signatures
Set type: gene sets mined from supplementary tables of open-access papers
Resource: https://rummagene.com/

Labelled down (1116):
AACS AAGAB AAK1 ABCA2 ABHD17B ABL1 ABL2 ABTB3 ACTA2 ACTB ACTR5 ACVR2A ADAM10 ADAM23 ADAMTS10 ADAMTS15 ADAMTS3 ADAMTS6 ADAR ADD1 ADGRA1 ADGRA3 ADGRB1 ADGRG6 ADGRL3
ADORA2A AFF2 AGAP1 AGAP3 AGO3 AHCTF1 AHR AIDA AK4 AK4P3 AKAP11 AKAP9 ALCAM AMBRA1 AMER1 AMER3 AMOT ANKHD1 ANKHD1-EIF4EBP3 ANKIB1 ANKLE1 ANKLE2 ANKRD44 ANKRD50 ANKRD6
ANP32B ANTXR1 ANTXR2 AP1G2 APBA1 APC APC2 APCDD1 ARAP2 ARF6 ARFGAP1 ARHGAP11A ARHGAP40 ARHGAP5 ARHGEF10 ARHGEF17 ARID1B ARID5B ARSJ ASB3 ASB6 ASB9 ASIC1 ASPM ASTN1
ASXL1 ASXL3 ATF1 ATF7IP ATL1 ATP10B ATP8B1 ATRIP ATXN1L AURKA AUTS2 AXIN1 AXIN2 B3GAT1 B3GNT5 B3GNT9 B4GALT7 B9D1 BACE1 BACE2 BAHD1 BARD1 BASP1 BAZ1B BCAN
BCL11A BCL9 BCLAF1 BCR BEAN1 BEND3 BEND4 BICC1 BICRAL BLM BLTP3B BMP2 BMP2K BMP7 BMPR1A BNC1 BORA BORCS5 BRCA1 BRD1 BRD3 BRF1 BRF2 BRINP3 BRIP1
BSN C1GALT1 C1QL2 CABIN1 CACFD1 CACNA1E CACNA1G CALHM2 CAMSAP2 CASP8AP2 CBLB CBLL1 CBLL2 CBX2 CBX4 CCDC14 CCDC149 CCDC186 CCDC3 CCND1 CCND2 CCNE2 CCNJ CCP110 CCSER1
CD44 CDC25A CDC40 CDC7 CDCA7L CDH11 CDK12 CDK14 CDK20 CDK6 CDKL5 CDR2 CDYL2 CELF3 CELF5 CENPC CENPE CENPF CENPH CENPI CENPL CENPM CENPO CEP112 CEP135
CEP170 CEP192 CEP250 CEP57 CEP63 CETN1 CGAS CGGBP1 CGNL1 CGRRF1 CHAF1A CHCHD5 CHD9 CHRNB4 CHST1 CHST13 CHST15 CHSY1 CKAP2L CLCF1 CLIP2 CMIP CNNM2 CNNM4 CNOT12
CNOT8 CNTLN CNTNAP5 COL25A1 CORIN CPA6 CPAP CPED1 CPNE4 CRAMP1 CREB1 CRLF3 CRYBG2 CSGALNACT1 CSNK1G1 CSRNP1 CSRNP2 CTCFL CUL4B CUX2 CWC22 CYP1B1 CYP51A1 CYYR1 DAAM1
DAAM2 DACT1 DAPK1 DAPP1 DBF4 DBNDD1 DCLK3 DCLRE1A DCLRE1B DCLRE1C DDR1 DDX10 DDX24 DDX49 DDX51 DDX6 DENND10 DENND10P1 DENND2A DENND2B DENND3 DENND5A DEPDC1B DFFA DGCR2
DHCR7 DHRS3 DICER1 DIDO1 DIMT1 DIS3L2 DISP1 DLG3 DLGAP2 DLL1 DLX3 DLX6 DNAAF2 DNAI1 DNAJB1 DNAJC10 DNAJC9 DNMT3B DOCK11 DOK1 DOLPP1 DPF3 DPP10 DSG2 DSP
DTL DVL2 DYNC2I2 DYNLT1 E2F3 E2F4 E2F7 EFL1 EGFR EHMT1 EIF2AK3 EIF4G3 EME1 EMX2 EN2 ENC1 ENTPD5 ENTPD7 EP300 EP400 EPB41L1 EPB41L5 EPHA3 EPHA4 EPHB1
EPHB3 EPHB6 ERC1 ERCC4 ERCC6L ERLIN1 ERRFI1 ESF1 ETAA1 ETV6 EVC2 EWSR1 EXT1 EYA2 EYA3 F2RL1 FAM107B FAM110B FAM120B FAM131B FAM169A FAM171A1 FAM20B FAM20C FANCB
FANCI FARP1 FAT1 FAT2 FAT3 FAT4 FAXC FBXL18 FBXO39 FBXO5 FGD3 FGF3 FGF4 FGF7 FGFR2 FGFR4 FIGNL1 FJX1 FLRT3 FLVCR1 FLVCR2 FOXK1 FOXM1 FOXN2 FOXP3
FOXP4 FOXRED2 FPGT FREM2 FRYL FSTL4 FYB1 GABBR2 GALNT1 GALNT13 GALNT18 GALNT2 GALNT9 GATAD2B GBF1 GCC1 GCNT1 GCNT2 GCNT7 GEMIN5 GEN1 GFOD2 GFRA4 GINS2 GINS3
GJC2 GLE1 GLI1 GLI2 GLI3 GMPS GNA12 GNA13 GNAZ GNE GNG4 GNPDA1 GOLGA7 GPATCH1 GPATCH2L GPC4 GPM6A GPR135 GPR137C GPR153 GPR161 GPR162 GPR176 GPR18 GPR21
GPR27 GPR75-ASB3 GRB2 GRIA2 GRIA4 GRID2 GRIN3B GRM7 GTF2E2 GTSE1 GXYLT1 HAS2 HCN2 HDAC4 HEATR6 HEBP1 HECA HECW1 HECW2 HIC2 HIPK1 HIVEP1 HJURP HMCES HMCN1
HMMR HNRNPR HNRNPU HOXA10 HOXA11 HOXA13 HOXA2 HOXA3 HOXA4 HOXA5 HOXA9 HOXD12 HPS4 HS2ST1 HSD17B7 HSD3B1 HSD3B2 HSPA13 ICE2 ICOSLG IFITM5 IFT140 IFT22 IFT54 IGDCC3
IGF1R IGF2BP3 IGFBP4 IL16 IL17RA IL17RD IL1RAPL1 ILDR1 ING2 INHBA INHBB INO80C INO80D INPP5E INTS12 IPO9 IQCH IRAG2 IRS1 ITGA8 ITGB3 ITGB3BP ITPKA ITPR1 ITPRIP
JADE3 JAG1 JAG2 JAK3 JAKMIP2 JPT1 KALRN KANK1 KANSL2 KAT6A KAT6B KCNAB1 KCNAB2 KCNH5 KCNJ3 KCNK1 KCNK12 KCNK13 KCNN3 KCNS2 KCTD1 KCTD15 KDM2B KDM3B KDM5A
KERA KIAA0319 KIAA0930 KIAA1549 KIAA1549L KIF24 KIF26A KIF26B KIF27 KIRREL3 KLF12 KLHL11 KLHL14 KLHL27 KLHL35 KLHL36 KMT5B KPNA1 KREMEN1 KRT5 LANCL3 LARP1 LATS1 LCOR LCT
LDB1 LEMD3 LGI2 LHFPL2 LIG3 LIMA1 LIMK1 LIMK2 LIN28B LMNB1 LNX1 LNX2 LOXL2 LPAR5 LRIG2 LRIG3 LRP6 LRR1 LRRC17 LRRC7 LRRC8B LRRC8D LRRCC1 LRRN1 LRRN4
LRRTM1 LRRTM2 LUZP1 LYAR LYPLA2 MACROH2A2 MAD1L1 MAD2L1BP MAML2 MANSC1 MAP1A MAP1B MAP3K1 MAP3K3 MAP6 MAPK10 MARCHF1 MAT1A MBTD1 MCC MCM2 MCM9 MCPH1 MDN1 MED1
MED16 MEGF9 MEOX1 MEOX2 METRN METRNL METTL14 MEX3A MEX3B MEX3D MGA MICAL3 MIS18BP1 MKRN2 MKX MLEC MLLT1 MMP16 MMP28 MOB1A MOB3B MOB3C MPHOSPH10 MPP3 MSANTD3
MSH6 MSL2 MSMO1 MTCL2 MTMR4 MTSS2 MVK MYBL2 MYCN MYD88 MYO3A MYO9A MYOG NAALADL2 NCAM1 NCAN NCAPG NCDN NCKIPSD NCOA3 NCOA6 NCOR2 NDP NDST4 NECAP2
NEFL NEK2 NELFA NEMP1 NEMP2 NETO2 NFATC3 NFIB NFIX NHS NHSL1 NHSL3 NIBAN1 NINJ1 NKAIN2 NKAIN4 NKD1 NKRF NLGN1 NMUR1 NPAS3 NR3C2 NRF1 NRXN1 NTN3
NUBP2 NUCKS1 NUFIP2 NUP153 NUP214 NUP42 NUP50 OBI1 OBSL1 ODF2 OGFOD1 OGFRL1 OGG1 OPRD1 ORC2 ORC5 ORMDL3 OSBPL10 OSBPL11 OSGIN2 OTUD4 OXSR1 P2RY4 P3H4 PABIR1
PABPC1 PABPC3 PACSIN1 PAFAH1B2 PAICS PAK1 PAK2 PAK4 PAK5 PANX1 PANX2 PARD3B PARD6G PARG PASK PATZ1 PAX7 PAXIP1 PBX3 PBX4 PCDH17 PCDH18 PCDH7 PCDH9 PCDHGC3
PCNT PCNX4 PDCD11 PDE10A PDE3B PDE7A PDE9A PDGFA PDZRN3 PEAK1 PELI2 PHACTR3 PHAX PHF14 PHF20 PHIP PHLDB2 PHLPP1 PIAS4 PIGU PIK3C2A PIK3R1 PIK3R4 PINX1 PISD
PITX1 PLAGL2 PLCL1 PLEKHB1 PLEKHJ1 PLEKHO1 PLXNA1 PLXNB2 PLXNB3 PMEPA1 PMS2 POLD3 POSTN PPHLN1 PPME1 PPP1R26 PPP1R8 PPP4R1 PPRC1 PRDM1 PRDM10 PRDM15 PRDM2 PREX1 PRICKLE1
PRICKLE2 PRKCI PRKD3 PRKDC PRMT3 PRR11 PRR14L PRR5 PRRC2C PRRG1 PTCH1 PTEN PTHLH PTPN13 PTPN6 PTPRD PTPRF PTPRS PTPRT PUM3 PUS7 PWWP2A PXYLP1 PYGO1 PYM1
QRICH1 QSER1 R3HCC1 RAB11FIP2 RAB31 RAB32 RAB39B RABGAP1 RABL6 RAD51B RAD54L2 RANGAP1 RAP2A RAPH1 RARB RASL11B RASSF2 RAVER2 RBBP8 RBM12 RBM12B RBM15 RBM33 RCOR3 RD3
RDH10 RFLNA RFTN2 RFX2 RGS9BP RHNO1 RHOBTB1 RHOBTB2 RHOJ RHOT2 RHOU RIC8B RICTOR RIF1 RIPK1 RIPOR3 RNASEL RND3 RNF126 RNF128 RNF150 RNF19B RNF208 RNF216 RNF8
ROR1 ROR2 RPP30 RPS6KB1 RRBP1 RRP1B RSPRY1 RTKN2 RUNX1T1 S1PR2 SACS SALL1 SAMD11 SC5D SCAF11 SCAF8 SCAMP4 SCML2 SCN3A SCN3B SDK1 SEC16A SEL1L SEMA3A SEMA4D
SEMA5B SENP1 SERPINB5 SERTAD4 SETD2 SF3A2 SFMBT2 SFR1 SFRP1 SFRP2 SFRP4 SFXN1 SGO1 SH3PXD2A SH3PXD2B SH3RF1 SH3RF3 SHISA9 SHOX2 SHQ1 SHROOM2 SHROOM3 SIPA1L1 SKI SLC16A10
SLC22A23 SLC25A36 SLC25A37 SLC25A38 SLC25A48 SLC26A2 SLC29A3 SLC2A10 SLC30A10 SLC30A7 SLC35E2A SLC35E2B SLC35E3 SLC35F2 SLC37A2 SLC38A7 SLC39A6 SLC39A9 SLC45A4 SLC47A1 SLC47A2 SLC49A3 SLC5A7 SLC66A1 SLC66A2
SLC6A15 SLITRK6 SLX4 SLX4IP SMAD6 SNAI1 SNX18 SOBP SOCS2 SOX11 SOX14 SP3 SPATA17 SPECC1L SPI1 SPIRE1 SPPL2B SPPL3 SPR SPRED1 SPRY1 SPRY2 SPTLC3 SRCIN1 SRPX2
SSTR4 ST3GAL1 ST6GALNAC3 ST6GALNAC5 ST8SIA1 STAC STAM STARD4 STIL STK32B STK35 STK38 STMN4 STOX2 SUCO SUGP2 SUV39H1 SYNDIG1L SYNRG SYT11 SYT12 SYT7 TAB2 TACC3 TACR1
TAF1B TAF3 TAMM41 TANC1 TBC1D2B TBC1D9 TBCCD1 TBX4 TBX6 TBXAS1 TCEANC2 TCF7L1 TCOF1 TDP1 TENM3 TENM4 TENT4B TERF1 TET2 TEX10 TFCP2 TGFB3 TGFBRAP1 TGIF2 TGS1
THAP12 THEMIS2 THSD4 THUMPD3 TIAM2 TICAM1 TICRR TIPE1 TIPE3 TLL1 TMEM108 TMEM164 TMEM178B TMEM192 TMEM200A TMEM200B TMEM209 TMEM229B TMEM240 TMEM268 TMEM278 TMEM35A TMPO TMPRSS9 TMTC2
TMTC3 TMTC4 TNC TNFAIP1 TNFAIP2 TNFAIP8 TNFRSF11A TNR TNRC6B TNS3 TOE1 TOX3 TP53BP1 TP73 TPBG TPCN1 TRABD2B TRAF1 TRAF4 TRANK1 TRAPPC8 TRAPPC9 TRERF1 TRHDE TRIM24
TRIM29 TRIM33 TRIM59 TRIO TRMT5 TRMT6 TRMT61A TRPM7 TRPS1 TRRAP TSC22D2 TSHZ1 TSHZ2 TSHZ3 TSKU TSNAX TSPOAP1 TTL TUBB TUBB1 TWIST2 TXNDC11 TXNRD1 TYRO3 UBE2O
UBQLN4 UBTF UPF2 URB1 URB2 USP12 USP37 USP49 VANGL2 VAV2 VCAN VGLL3 VIRMA VPS18 VPS26B VSTM4 WAPL WARS2 WDHD1 WDR18 WDR44 WDR47 WDR82 WDR86 WEE1
WNT16 WNT7A WNT7B WTIP WWC2 XPO6 XPR1 YAP1 YDJC YLPM1 YOD1 YTHDF1 ZBED4 ZBTB39 ZBTB5 ZC3H10 ZCCHC2 ZDHHC17 ZDHHC23 ZDHHC8 ZEB2 ZFAND4 ZFHX4 ZIC2 ZMYND19
ZNF148 ZNF292 ZNF319 ZNF362 ZNF384 ZNF451 ZNF462 ZNF469 ZNF507 ZNF516 ZNF518B ZNF536 ZNF654 ZNF704 ZNRF3 ZP3

Study: PMC9360417
